Phenotype: cell-cell adhesion mediated by cadherin
Species: Danio rerio
Database: ZFIN single-gene phenotypes, by affected structure or process
Description: The attachment of one cell to another cell via a cadherin, transmembrane proteins having repeating extracellular calcium ion binding domains.
Identifier: GO:0044331
Parent terms: is a cell-cell adhesion
Aspect: biological process

Genes whose perturbation gives this phenotype (3):
- cnpy1 (canopy FGF signaling regulator 1): (decreased process quality) WT + MO1-cnpy1 ZDB-PUB-110609-42
- cacnb2a (calcium voltage-gated channel auxiliary subunit beta 2a): (decreased process quality) s883Tg + MO1-cacnb2a ZDB-PUB-120127-3
- hs2st1a (heparan sulfate 2-O-sulfotransferase 1a): (decreased process quality) AB + MO2-hs2st1a ZDB-PUB-120227-9; (decreased process quality) AB + MO1-hs2st1a ZDB-PUB-120227-9
